Organism: Sus scrofa
Source: Gene Ontology annotations
Aspect: biological process
Evidence codes: IBA biological aspect of ancestor; IEA electronic annotation

Genes annotated directly (1):
- KCNIP3 (potassium voltage-gated channel interacting protein 3): involved in, IBA; IEA

Genes annotated directly: involved in, IEA (9):
GNB2 KCNH2 KCNG3 KCNG4 KCNE1 KCNE2 KCNE5 KCNS2 KCNS1

Genes annotated directly: involved in, IBA (5):
KCNIP1, DPP6, KCNAB1, KCNAB3, DPP10

Further genes annotated to more specific terms (12):
WNK3 ATP1B1 AMIGO1 KCNQ1 WNK1 NEDD4L NPPA WNK2 ATP1B2 WNK4 NEDD4 AKAP6

GO term: regulation of potassium ion transmembrane transport
Any process that modulates the frequency, rate or extent of potassium ion transmembrane transport.
Identifier: GO:1901379
Synonyms: regulation of potassium ion membrane transport
Parent terms: is a regulation of potassium ion transport; is a regulation of monoatomic cation transmembrane transport
Regulates: regulates potassium ion transmembrane transport
Child terms with annotated genes: negative regulation of potassium ion transmembrane transport (5); positive regulation of potassium ion transmembrane transport (13); regulation of potassium ion import (6); regulation of potassium ion export across plasma membrane (6)
